# CD8-positive, alpha-beta T cell differentiation involved in immune response

Organism: Sus scrofa
Source: Gene Ontology annotations
Aspect: biological process
Evidence codes: IBA biological aspect of ancestor; IEA electronic annotation

The process in which an antigenically naive CD8-positive, alpha-beta T cell acquires the specialized features of an effector, regulatory, or memory T cell as part of an immune response. Effector T cells include cells which provide T cell help or exhibit cytotoxicity towards other cells.

Genes annotated directly (1):
- EOMES (eomesodermin): involved in, IBA; IEA

Identifier: GO:0002302
Parent terms: is a alpha-beta T cell activation involved in immune response; is a T cell differentiation involved in immune response; is a CD8-positive, alpha-beta T cell differentiation
